Regulator: SOX17 (SRY-box transcription factor 17)
Species: Homo sapiens
Database: RegNetwork

Targets (11):
- NFAT5 (nuclear factor of activated T cells 5)
- FN1 (fibronectin 1)
- MACC1 (MET transcriptional regulator MACC1)
- CTNNB1 (catenin beta 1)
- TCF7 (transcription factor 7)
- TCF7L2 (transcription factor 7 like 2)
- TCF7L1 (transcription factor 7 like 1)
- LEF1 (lymphoid enhancer binding factor 1)
- HNF4A (hepatocyte nuclear factor 4 alpha)
- CSNK1A1 (casein kinase 1 alpha 1)
- SERBP1 (SERPINE1 mRNA binding protein 1)
